developmental and epileptic encephalopathy 16
Homo sapiens, Rat Genome Database disease ontology annotations

A developmental and epileptic encephalopathy characterized by seizure onset in the first weeks or months of life, delayed or regression of psychomotor development, and hypotonia that has material basis in homozygous or compound heterozygous mutation in the TBC1D24 gene on chromosome 16p13.

Identifier: DOID:0080449
Synonyms: DEE16; early infantile epileptic encephalopathy 16; EIEE16
Parent terms: is a early infantile epileptic encephalopathy; is a autosomal recessive disease; is a developmental and epileptic encephalopathy
Evidence codes: IAGP association of genotype and phenotype; ISS sequence or structural similarity

Genes annotated directly (3):
- CDH1 (cadherin 1): IAGP from ClinVar PMID:25741868
- OPA1 (OPA1 mitochondrial dynamin like GTPase): IAGP from ClinVar PMID:25326637
- TBC1D24 (TBC1 domain family member 24): IAGP from ClinVar; IAGP from OMIM; IAGP from ClinVar PMID:18414213; 7 more
